Organism: Caenorhabditis elegans
Source: WormBase phenotype annotations

Genes whose perturbation gives this phenotype (10):
- osgn-1 (FAD/NAD(P)-binding domain-containing protein;Oxidative stress induced growth inhibitor homolog osgn-1;Pyr_redox_2 domain-containing protein): (RNAi) WBPaper00038381
- mpk-1 (Mitogen-activated protein kinase mpk-1): (RNAi) WBPaper00038381
- nmy-2 (Myosin-11): (RNAi) WBPaper00038381
- ostd-1 (Dolichyl-diphosphooligosaccharide--protein glycosyltransferase subunit 2): (RNAi) WBPaper00038381
- rho-1 (Ras-like GTP-binding protein rhoA): (RNAi) WBPaper00038381
- csn-6 (COP9 signalosome complex subunit 6): (RNAi) WBPaper00038381
- cyk-4 (Rac GTPase-activating protein 1): (RNAi) WBPaper00038381
- act-4 (Actin;Actin-4): (RNAi) WBPaper00038381
- mek-2 (Dual specificity mitogen-activated protein kinase kinase mek-2): (RNAi) WBPaper00038381
- ect-2 (Protein ECT2): (RNAi) WBPaper00038381

Phenotype: germ cell partition absent
Animals lack germ cell partitions (germ cell compartments).
Identifier: WBPhenotype:0001978
Synonyms: germ cell compartment absent
Parent terms: is a germ cell partition morphology variant
